DKK2 (Homo sapiens): relations recorded in curated interaction databases

DKK2 interacts with AHCYL1 (BioGRID) [PMID 33961781]; AHCYL2 (BioGRID) [PMID 33961781]; ANXA8 (BioGRID) [PMID 33961781]; ARID4A (BioGRID) [PMID 33961781]; ARID4B (BioGRID) [PMID 33961781]; BRMS1 (BioGRID) [PMID 33961781]; BRMS1L (BioGRID) [PMID 33961781]; CENPB (BioGRID) [PMID 33961781]; DHRS4 (BioGRID) [PMID 33961781]; DSG4 (BioGRID) [PMID 33961781]; HBA1 (BioGRID) [PMID 33961781]; HBA2 (BioGRID) [PMID 33961781]; HBB (BioGRID) [PMID 33961781]; HECTD3 (BioGRID) [PMID 33961781]; HLA-DQA1 (BioGRID) [PMID 33961781]; HLA-DRA (BioGRID) [PMID 33961781]; ING1 (BioGRID) [PMID 33961781]; IVL (BioGRID) [PMID 33961781]; KRTAP10-6 (IntAct/BioGRID) [PMID 32296183]; LCN2 (BioGRID) [PMID 33961781]; LCP1 (BioGRID) [PMID 33961781]; LGALS7 (BioGRID) [PMID 33961781]; LGALS7B (BioGRID) [PMID 33961781]; LRP1B (BioGRID) [PMID 33961781]; LRP2 (BioGRID) [PMID 33961781].
DKK2 interacts with LRP5 (BioGRID) [PMID 33961781]; LRP6 (IntAct/DIP/BioGRID/HPRD) [PMID 11742004, 21944579, 33961781]; LRRC15 (BioGRID) [PMID 33961781]; NOTCH1 (BioGRID) [PMID 33961781]; PKLR (BioGRID) [PMID 33961781]; PPP2R5B (BioGRID) [PMID 33961781]; PRSS2 (BioGRID) [PMID 33961781]; RSPRY1 (BioGRID) [PMID 33961781]; S100A7 (BioGRID) [PMID 33961781]; S100A9 (BioGRID) [PMID 33961781]; SAP130 (BioGRID) [PMID 33961781]; SAP30 (BioGRID) [PMID 33961781]; SBDS (BioGRID) [PMID 33961781]; SERPINB3 (BioGRID) [PMID 33961781]; SERPINB4 (BioGRID) [PMID 33961781]; SIN3A (BioGRID) [PMID 33961781]; SORL1 (BioGRID) [PMID 33961781]; SUDS3 (BioGRID) [PMID 33961781]; TF (BioGRID) [PMID 33961781]; TGIF2LX (BioGRID) [PMID 33961781]; TGM1 (BioGRID) [PMID 33961781]; TRIM23 (BioGRID) [PMID 35844135]; VIM (BioGRID) [PMID 33961781]; VSIG8 (BioGRID) [PMID 33961781]; ZZEF1 (BioGRID) [PMID 33961781].